m-AAA complex
Mus musculus, Gene Ontology annotations

Protease complex of the mitochondrial inner membrane that is involved in mitochondrial protein turnover and in processing of proteins imported into mitochondria.

Identifier: GO:0005745
Parent terms: is a inner mitochondrial membrane protein complex; is a peptidase complex
Aspect: cellular component
Evidence codes: IBA biological aspect of ancestor; IDA direct assay; IEA electronic annotation; ISO sequence orthology

Genes annotated directly (3):
- Afg3l2 (AFG3-like AAA ATPase 2): part of, IDA PMID:16239145; IDA PMID:19656850; IBA; IEA; 1 more
- Spg7 (SPG7, paraplegin matrix AAA peptidase subunit): part of, IDA PMID:19656850; IBA; IEA; ISO
- Afg3l1 (AFG3-like AAA ATPase 1): part of, IDA PMID:19656850; IBA; IEA
